Phenotype: Recurrent Aspergillus infection
Species: Homo sapiens
Database: Human Phenotype Ontology gene annotations
Description: Increased susceptibility to Aspergillus infections as manifested by recurrent episodes of Aspergillus infection.
Identifier: HP:0002724
Synonyms: Aspergillus infections, recurrent; Chronic aspergillosis; Persistent aspergillus infection; Recurrent aspergillosis; Recurrent Aspergillus infections
Parent terms: is a Recurrent fungal infections; is a Unusual Aspergillus infection

Genes with this phenotype in their diseases (24):
- SLC11A1 (solute carrier family 11 member 1): Cystic fibrosis (ORPHA:586, occasional)
- SLC26A9 (solute carrier family 26 member 9): Cystic fibrosis (ORPHA:586, occasional)
- HFE (homeostatic iron regulator): Cystic fibrosis (ORPHA:586, occasional)
- CEACAM3 (CEA cell adhesion molecule 3): Cystic fibrosis (ORPHA:586, occasional)
- HMOX1 (heme oxygenase 1): Cystic fibrosis (ORPHA:586, occasional)
- CEACAM6 (CEA cell adhesion molecule 6): Cystic fibrosis (ORPHA:586, occasional)
- SLC6A14 (solute carrier family 6 member 14): Cystic fibrosis (ORPHA:586, occasional)
- MIF (macrophage migration inhibitory factor): Cystic fibrosis (ORPHA:586, occasional)
- STAT1 (signal transducer and activator of transcription 1): STAT1-related autoimmune enteropathy and endocrinopathy-susceptibility to chronic infections syndrome (ORPHA:391487, occasional)
- STX1A (syntaxin 1A): Cystic fibrosis (ORPHA:586, occasional)
- NCF1 (neutrophil cytosolic factor 1): granulomatous disease, chronic, autosomal recessive, cytochrome b-positive, type 1 (OMIM:233700)
- DCTN4 (dynactin subunit 4): Cystic fibrosis (ORPHA:586, occasional)
- EDNRA (endothelin receptor type A): Cystic fibrosis (ORPHA:586, occasional)
- NCF2 (neutrophil cytosolic factor 2): granulomatous disease, chronic, autosomal recessive, cytochrome b-positive, type 2 (OMIM:233710)
- TGFB1 (transforming growth factor beta 1): Cystic fibrosis (ORPHA:586, occasional)
- SERPINA1 (serpin family A member 1): Cystic fibrosis (ORPHA:586, occasional)
- CLCA4 (chloride channel accessory 4): Cystic fibrosis (ORPHA:586, occasional)
- SLC9A3 (solute carrier family 9 member A3): Cystic fibrosis (ORPHA:586, occasional)
- CFTR (CF transmembrane conductance regulator): Cystic fibrosis (ORPHA:586, occasional)
- CYBA (cytochrome b-245 alpha chain): granulomatous disease, chronic, autosomal recessive, cytochrome b-negative (OMIM:233690)
- KCNN4 (potassium calcium-activated channel subfamily N member 4): Cystic fibrosis (ORPHA:586, occasional)
- GSTM3 (glutathione S-transferase mu 3): Cystic fibrosis (ORPHA:586, occasional)
- CYBB (cytochrome b-245 beta chain): granulomatous disease, chronic, X-linked (OMIM:306400)
- GCLC (glutamate-cysteine ligase catalytic subunit): Cystic fibrosis (ORPHA:586, occasional)
